# FAIM2

Organism: Homo sapiens
Source: miEAA, NPInter mature

microRNAs (3):
hsa-miR-1207-3p, hsa-miR-6504-5p, hsa-miR-3064-5p
